Organism: Homo sapiens
Source: miEAA, miRTarBase mature

microRNAs (18):
hsa-miR-150-5p, hsa-miR-186-3p, hsa-miR-188-5p, hsa-miR-192-5p, hsa-miR-2115-3p, hsa-miR-215-5p, hsa-miR-224-5p, hsa-miR-3074-3p, hsa-miR-361-5p, hsa-miR-3942-3p, hsa-miR-4778-3p, hsa-miR-5007-5p, hsa-miR-6740-3p, hsa-miR-6790-3p, hsa-miR-6821-3p, hsa-miR-6866-3p, hsa-miR-759, hsa-miR-924

microRNA set: C8orf46
